Organism: Homo sapiens
Source: Harmonizome dataset Reactome Pathways 2014
Set type: pathway

Genes (16):
CD14 LY96 MAP3K7 RPS27A SARM1 TAB1 TAB2 TAB3 TICAM1 TICAM2 TLR3 TLR4 TRAF6 UBA52 UBB UBC

Set: TRAF6 mediated induction of TAK1 complex
Link: http://www.reactome.org/PathwayBrowser/#/R-HSA-937072
